EHD2
Homo sapiens, miEAA, NPInter mature

microRNAs (5):
- hsa-miR-29c-3p
- hsa-miR-29a-3p
- hsa-miR-670-3p
- hsa-miR-3139
- hsa-miR-29b-2-5p
